PBMC-L3-CD56-bright Natural Killer
Homo sapiens, Enrichr library Azimuth 2023

Set type: marker genes of a cell type
Resource: https://azimuth.hubmapconsortium.org/

Genes (9):
IL2RB, GPR183, SELL, KLRC1, TPT1, CD44, GZMK, XCL1, KLRF1
